Compound: Dehydroepiandrosterone
Species: Homo sapiens
Database: DSigDB
Evidence: PubChem bioassay activity

Targets (4):
- AR (androgen receptor): Ratio Potency (uM) 17.5925 uM; Ratio Potency (uM) 34.6697 uM; AR Potency (uM) 48.5577 uM; Potency 54.4827 uM
- ESR1 (estrogen receptor 1): Potency 0.1935 uM; Potency 0.3438 uM; Potency 0.3758 uM; Potency 0.3893 uM
- NR1H4 (nuclear receptor subfamily 1 group H member 4)
- NR3C1 (nuclear receptor subfamily 3 group C member 1): Potency 43.6465 uM; Potency 43.6786 uM
